Organism: Mus musculus
Source: Enrichr library TRRUST Transcription Factors 2019
Set type: curated targets of a transcription factor
Resource: https://www.grnpedia.org/trrust/

Genes (9):
- Gcg (glucagon)
- Ins2 (insulin II)
- Neurog3 (neurogenin 3)
- Nr5a2 (nuclear receptor subfamily 5, group A, member 2)
- Slc2a2 (solute carrier family 2 (facilitated glucose transporter), member 2)
- Tshz1 (teashirt zinc finger family member 1)
- St18 (suppression of tumorigenicity 18)
- Pax4 (paired box 4)
- Fam3b (FAM3 metabolism regulating signaling molecule B)

Set: PDX1 mouse
